Organism: Caenorhabditis elegans
Source: WormBase phenotype annotations

Genes whose perturbation gives this phenotype (6):
- lnkn-1 (Protein linkin): (allele) WBPaper00046064; (RNAi) WBPaper00046064
- ruvb-1 (RuvB-like 1): (RNAi) WBPaper00046064
- ruvb-2 (RuvB-like 2): (RNAi) WBPaper00046064
- tba-2 (Tubulin alpha-2 chain): (RNAi) WBPaper00046064
- tbb-2 (Tubulin beta-2 chain): (RNAi) WBPaper00046064
- ZK637.4 (uncharacterized protein): (RNAi) WBPaper00046064

Phenotype: linker cell detached
The linker cell of male animals becomes detached from the rest of the male gonad.
Identifier: WBPhenotype:0002590
Parent terms: is a male gonad development variant
